hsa-miR-371b-5p
Homo sapiens, Harmonizome dataset TargetScan Predicted Nonconserved microRNA Targets

Link: http://www.targetscan.org/cgi-bin/targetscan/vert_70/targetscan.cgi?mirg=hsa-miR-371b-5p
Set type: microRNA
Association: target gene-microRNA associations predicted using nonconserved miRNA seed sequences
Measurement: association by computational motif search

Genes (892):
SETD9, GSPT2, THUMPD2, HEPACAM2, CCNE1, CDX1, PI15, AGPAT5, OR2H1, REEP5, WDR5B, GALNT12, SPATA6, HAUS5, KCNJ14, ACP1, MRO, PRELID2, GPN3, TRMT9B, PLA2G12A, APRG1, CCDC191, MARVELD2, RAD54B,
FDFT1, ABCA5, AFG2A, PSMG1, ZNF486, ADAMTS18, KIF16B, CAND1, AADAT, TRIM13, TMEM150A, PDE4D, ZNF808, CNTNAP3B, GKN2, CEBPB, UQCC3, TGS1, ZC3H13, RMI2, FKBP11, ZSCAN9, ZNF816, PUS10, TMED5,
NOM1, OLR1, MCMDC2, EFHC2, MPHOSPH9, SERPINB8, KATNAL2, CENPA, TMBIM4, KIAA1210, ZNF626, CYP4F3, TIPRL, OSTF1, SELENOT, IGFBP3, GLB1L3, DENND1B, TCTN2, CEP70, C15orf40, TAFA1, HARS2, MIPOL1, ZNF621,
POTEA, PTGES3, ZNF530, MRPS11, IPO8, MAB21L1, DCAF17, AEBP2, CCL16, RGS21, MACO1, IL1RAP, ACKR4, PWWP3B, TRIM55, ARMCX5, DBR1, CWF19L1, ERCC6, SLC16A7, TRIAP1, DIAPH2, PIK3C3, IFI6, PON1,
PCDHAC1, SEMA6C, PPAT, LIN9, BLOC1S4, NUP54, OXTR, STEEP1, SLC17A3, CFAP210, RCOR3, ENPP1, DCUN1D2, ALG1, KRTAP5-4, GCNT1, RNF207, ALS2, METTL8, AIG1, FBXO3, PRKDC, HAUS3, UNC80, ZSWIM4,
MED31, ASAP2, ZBTB3, ERBIN, APOL2, DNAJC14, CSTF2T, SLC30A5, GPR155, TRMT2B, CLEC7A, CASP8, TMEM248, FYB2, MTFMT, BMP2K, DDX4, ERICH4, PDLIM3, SKA1, SMAD6, CEP72, TAF8, CD47, PDE1A,
EPB41L4A, LAMP2, CIPC, SFR1, SINHCAF, RECQL, ARFGAP3, PRH2, TOGARAM1, TSNAX, MICU3, GTF2IRD2B, SLC35E2A, PRPS1, CD96, UGDH, UBA6, LILRA5, NOCT, RIPPLY3, LDHA, PTGER4, MYLK3, TRIM6, MTRR,
MBD4, GTF2IRD2, EXOC5, PIGW, NEK2, FOXP2, LRRC47, PDZD9, CFAP58, USP33, INTU, ZNF253, ST8SIA6, ZNF22, CASP7, SLC15A1, GTF2H2C_2, SLC19A4P, WDR33, MED12L, SLC19A3, MTHFD2L, LEPR, CTNND1, RFK,
TOR1B, AGMAT, BSND, ANGPTL7, SUSD5, MIB1, PHF5A, SEC22C, VPS41, CEP20, PDE6B, RGS9BP, EI24, HELLS, LRRC66, PTX3, ZNF519, IQUB, OPN5, FAM111A, ACSS3, F13B, MELTF, BAZ1A, ZNF221,
DOCK1, SLC36A2, PIWIL1, TMEM33, SGPL1, ETNPPL, CCDC122, SULT1E1, PLA1A, CLCC1, ATL2, SP140L, METTL4, UTP20, ASIC5, DNAJC28, GEMIN5, KRTAP4-2, ARCN1, C5AR1, ZNF716, MED18, ASPN, SERF1A, NDUFV3,
SERF1B, RNF183, GTF2H2C, PCDHB11, FCAR, PRR23A, RBM34, SDCBP, UMPS, SNRPF, WDR27, ITK, CYP20A1, EPPIN, SPIB, GCM1, RRAS2, CALCB, ELF1, CYTL1, MSS51, EIF4E, SIGLEC11, ZC3H11A, RTP4,
CD28, ATP6V1D, ZCCHC4, GTF2H2, TERF2, ZNF365, MCM9, ZBTB2, TSLIG1, ACTC1, SAXO6, BRIP1, GPAM, HEMK1, HPSE, SLC15A5, AQP11, EXOC1, MICAL2, LAMA1, FAM228B, ZNF502, ANO6, KIF5C, ABRAXAS2,
RBM8A, SLC34A2, RHD, GALR1, EPHA3, PRDM13, GTF2B, GALK2, WAC, MYB, DTX3L, TNIK, SLC48A1, MED1, BRAT1, IKBIP, TEDDM1, CSN1S1, SYCP2, CD3G, WHAMM, UPK3BL1, IHO1, RPL22L1, ADAMTS2,
MS4A6A, CRELD1, FRG2C, TMPRSS3, DST, ALDH16A1, CENPH, ME2, H2AZ2, NAIF1, MED23, FNIP1, UBE2V2, FPGT, ZNF682, PSPH, EDEM2, PPEF2, ZNF713, EDEM1, GSKIP, ZNF547, QRFPR, CPE, MAGEB2,
ADORA3, ZC3HAV1, CCNJ, MFN1, NDP, GAL, AKIP1, ATF7IP2, SLC12A8, EMP2, CRTAP, DTD2, WDR76, TVP23C, ANKRD1, CASS4, LRCH1, RGR, KCNC1, ORC1, SPAG1, TRIM38, MAST3, IYD, VAV2,
FBN2, FAM180A, GID8, CCN3, GSDMA, MCPH1, RBMY1D, IL6ST, CMTR2, RBMY1E, RBMY1F, ZNF506, RGMB, MBOAT1, ARSD, MCF2L2, MSMB, MPST, ZMYM6, TMEM14EP, ZNF709, MCM4, PDE12, GABARAPL2, RBMY1B,
FBLN5, RAB18, CRIM1, FGF12, ZSWIM1, SLC30A7, CIRBP, ABRA, GXYLT1, TRIM16, STARD4, ARMCX3, FBXO22, ZNF737, ENOPH1, EIF3L, MARF1, SLC31A2, BICRAL, UPF3A, RBMY1J, OR12D3, F2RL2, CNOT10, TSPAN12,
SLC16A4, TTC14, PPTC7, RBMY1A1, ZNF850, PMAIP1, TPMT, CEP44, DAND5, TNC, PCDH7, CEACAM8, TSN, PCLO, SLC25A45, CDC42, HBS1L, NUGGC, HSD3B7, FDXACB1, GTPBP4, CTR9, LRTOMT, PAX3, AFMID,
TRIM36, ASB16, LY6G6C, RPP30, MED17, RGS4, SELENOF, DICER1, DYNC1I2, ZNF831, TAF9B, H2BC5, HAVCR2, MEFV, ZNF595, RBM43, SERBP1, NRBP2, LURAP1, TRHDE, FRG2, VENTX, PATJ, PACRGL, BEST3,
SFSWAP, ZNF280B, PLGRKT, CHRAC1, RPS27L, WDR36, GPR179, SHPRH, FEZ1, RTCA, SCARF1, JAK3, ZFP64, ARHGEF33, TBPL1, TSHB, TNFSF9, SCD5, MYO3B, SLC13A1, CHAC2, TAPBP, RAD54L2, RBM14, PARD6G,
ENC1, UGT2B17, NLGN4Y, FBXL5, SNTN, NIBAN3, CNGA3, ZNF736, HSPE1-MOB4, TADA3, FCF1, SEC61B, AARSD1, HDAC9, VPS54, RAB39A, CLXN, ZXDB, NAV3, ST6GALNAC3, MPV17L, KTI12, OTOGL, ARFIP1, SLC30A10,
ACKR2, TM4SF20, METTL6, DSCAML1, CHD6, SDC2, RAB21, MOB4, SRSF8, GOT1, PIGA, ARMC8, ELOVL6, VPS26A, MDM2, COQ9, ATG4C, AFTPH, MESD, UBA5, LYZ, TBC1D8B, SENP7, GALC, FGD5,
PCDHB16, PTGFR, GDA, SPART, FRAS1, INPP5B, TDP1, TOPORS, PRRC2C, ZNF793, HLF, CCDC125, TRIM16L, SLC6A2, SEMA3C, COX6B2, CYP4V2, OR7D2, C2orf68, MIMS1, SLU7, GINS2, DNAJC8, PKP4, PELI1,
ACTRT3, CLIP4, L2HGDH, HPS3, PAPLN, ATP13A3, MAGI1, PLEKHG7, FBXO44, APOBEC3D, ZFP36L2, BUB3, WDR55, SIGLEC14, FANCE, FAT3, MORN4, NCOA6, TRPV1, TEX35, TMEM184C, FLVCR1, SUMF1, RGSL1, GSR,
GOLM2, KDM2B, R3HDM2, PABPC4L, PEAK3, RP2, RPE, AGBL2, COA5, PPA2, ZBTB1, ZNF623, SNRNP40, SLC5A5, MGA, BAG1, ZXDA, TRIB1, SETD3, OXNAD1, TPD52L3, TMED10, SLC25A32, ZNHIT6, ORAI3,
LYSMD3, H6PD, NOX4, ARHGAP42, SIX4, HOGA1, TPGS2, RCN2, SAMD14, ZSWIM7, ZNF484, AUTS2, POLR1G, MAP4K5, DRAXIN, BTBD8, UQCRQ, DNAJB2, SLC8A1, STIL, AASS, CUL2, PAQR5, AS3MT, RPS16,
TPRG1, SYPL1, PTER, WDR20, NUDT21, LANCL1, OAT, AUNIP, ZC3HAV1L, FAR1, ZNF548, GIMAP4, SLCO1B1, SGO2, KLHL13, CAMLG, KHDRBS2, SLC46A1, NMNAT1, FGD4, MASP1, RO60, SNAPC3, APOBEC3F, GADL1,
IPMK, PNCK, LBH, SYNPO2, HTR1D, ATP1B4, RSKR, CEP83, LEKR1, SLC22A3, LAMA4, GNL3L, APLF, RYR2, TAS2R20, RPEL1, ACO2, SLCO1B3, SPN, COL4A5, DNAJA4, KDSR, ARHGAP39, ADGRL3, SMU1,
PHF20L1, SEC61A2, FAABTP, ATP11C, TAP2, ACTR10, MPC2, OR2C3, SDE2, BLOC1S6, CCDC47, HOXD1, ZNF426, VPS53, EXPH5, KDM4C, RPGRIP1L, HJURP, BRD2, RSAD2, TMEM47, MANSC1, ZC3H12B, MSMO1, ZNF26,
NIM1K, PLAC8, DPY19L3, HRH4, ACAT1, CPSF2, PERP, CDC7, TMEM97, ANKRD29, PTPRQ, PPP1R10, PPP1R12B, CUL4A, SLX4, ANKRD49, SPAG6, RAD52, LURAP1L, SPDYE1, PFKFB2, AAK1, TMEM87B, SNX18, TAL1,
CHRM5, SS18, CD44, QPCTL, WFDC13, ZC3H4, MTTP, CCNG1, HECTD2, CMPK1, LINC02897, XTBD1, SUMF2, ADAM18, CRIPTO, RNF38, TMBIM6, RTBDN, ATXN3, ZNF543, ENOX2, HOOK3, CAMK4, KLK2, ACACB,
RASGRP4, DCDC1, MAP2K6, FBXL17, TRA2B, OR51E2, CHUK, SLCO4C1, EFCAB13, ZNF461, SPAST, SEMA5A, SLC71A1, TFPI2, ARHGAP32, SGTB, MED29, HYPK, IFNAR2, MPEG1, ELK4, RHPN2, HRNR, MOCS3, PAN3,
HOXB5, DSN1, ATP6V0A2, LIG1, LRIT3, GLS, SEMA3D, ARPIN, ITGA7, S1PR5, VIPR2, PI4K2B, PHLPP2, WDPCP, PEX1, MGAT2, CETN2, MIA2, PPP1CB, STYXL2, ZXDC, FAM204A, STRADB, CRCP, CGREF1,
ZNF473, ZNF578, MFN2, PABIR2, ZNF641, ARHGEF35, C8orf34, FBXL3, DUSP1, PTCH2, LIMA1, ZNF225, RADX, EPB41L5, ADAM17, BBS7, SCLY, GM2A, CLDN16, SCYL2, S1PR2, RABL2B, UQCR10, FLJ44635, CYBB,
TNFRSF10B, ALDH6A1, BCL2L15, MRPS27, CHSY1, POLD3, EBLN2, KIAA0586, OPHN1, ST6GAL2, FPR2, ZBTB26, UBE2G1, GOLGA4, ALDH1A3, PCDH11X, PBRM1, ELL2, DHRSX, RRM2B, THSD7B, C2orf69, PHLDA1, HSP90AA1, NEK3,
SLC38A9, ARSG, KIF6, HDGFL3, PDPR, GATB, PTGER3, COX16, DOCK8, ATP6V0A4, SYNJ2BP-COX16, TSR2, KCNK2, ZBTB35, EXOC8, ZNF397, PFKFB3
